Relations of Homo sapiens GGCT in curated interaction databases, through Pathway Commons

GGCT interacts with AAR2 (BioGRID) [PMID 28515276]; ACE2 (BioGRID) [PMID 36057605]; AGR2 (BioGRID) [PMID 30575818]; ANXA2 (BioGRID) [PMID 24981860]; APP (BioGRID) [PMID 21832049]; BIRC3 (BioGRID) [PMID 30948266]; CARM1 (BioGRID) [PMID 33961781]; CD274 (BioGRID) [PMID 32941674]; CFTR (IntAct/BioGRID) [PMID 26618866]; CUL4A (BioGRID) [PMID 32235678]; DDX24 (BioGRID) [PMID 35864588]; EEF2 (BioGRID) [PMID 35831314]; EFTUD2 (BioGRID) [PMID 28515276]; EGFR (IntAct) [PMID 24189400]; ESR2 (BioGRID) [PMID 29509190]; FANCD2 (BioGRID) [PMID 31180492]; GMPS (BioGRID) [PMID 35831314]; GSDMA (BioGRID) [PMID 24981860]; GSK3A (IntAct/BioGRID) [PMID 30824926]; GSK3B (IntAct/BioGRID) [PMID 30824926]; HECW2 (BioGRID) [PMID 24163370]; HNRNPA1 (BioGRID) [PMID 35831314]; HNRNPA2B1 (BioGRID) [PMID 35831314]; HNRNPA3 (BioGRID) [PMID 35831314]; HNRNPD (BioGRID) [PMID 35831314].
GGCT interacts with HSPA1A (BioGRID) [PMID 32687490]; HSPA1B (BioGRID) [PMID 32687490]; HSPA7 (BioGRID) [PMID 32687490]; HSPA8 (BioGRID) [PMID 32687490]; ITPA (BioGRID) [PMID 26344197]; KRAS (BioGRID) [PMID 35271311]; LOXL2 (BioGRID) [PMID 31409639]; LRRK2 (IntAct) [PMID 31046837]; MAP1B (BioGRID) [PMID 35777956]; MSH2 (IntAct/BioGRID) [PMID 34591612]; MTHFD1 (BioGRID) [PMID 35831314]; MYC (BioGRID) [PMID 29467282, 35013218]; NFKB1 (IntAct) [PMID 25609649]; OPTN (BioGRID) [PMID 33545068]; PAPSS2 (BioGRID) [PMID 35831314]; PDLIM7 (BioGRID) [PMID 35831314]; PINK1 (BioGRID) [PMID 31300519]; PLEKHA4 (BioGRID) [PMID 31091453]; PLOD2 (BioGRID) [PMID 35831314]; PPA1 (BioGRID) [PMID 35831314]; PTPN11 (BioGRID) [PMID 35831314]; PYGL (BioGRID) [PMID 35831314]; RASSF10 (IntAct/BioGRID) [PMID 24366813]; RASSF7 (IntAct/BioGRID) [PMID 24366813]; RASSF9 (IntAct/BioGRID) [PMID 24366813].
GGCT interacts with RBBP4 (BioGRID) [PMID 35271311]; RECQL4 (BioGRID) [PMID 29229926]; RNF38 (BioGRID) [PMID 35568845]; RNF8 (BioGRID) [PMID 35831895]; SCLY (BioGRID) [PMID 26344197]; STK4 (IntAct) [PMID 23386615]; STXBP2 (BioGRID) [PMID 35831314]; TDRKH (IntAct/BioGRID) [PMID 24981860]; TGM3 (BioGRID) [PMID 24981860]; TNIP1 (BioGRID) [PMID 36898370]; TRIM67 (BioGRID) [PMID 36215168]; TSNAX (IntAct/BioGRID) [PMID 26496610]; WDR1 (BioGRID) [PMID 26344197]; WRAP73 (IntAct/BioGRID) [PMID 24981860]; ZNF598 (BioGRID) [PMID 28685749]; ZRANB1 (BioGRID) [PMID 35944360].